Organism: Homo sapiens
Source: miEAA, GO Annotations indirect mature

microRNAs (74):
hsa-let-7e-5p hsa-miR-4789-5p hsa-miR-676-5p hsa-miR-616-5p hsa-miR-4500 hsa-miR-665 hsa-let-7c-5p hsa-miR-4789-3p hsa-miR-9-5p hsa-miR-7843-3p hsa-miR-371a-5p hsa-miR-6513-3p hsa-miR-6790-3p hsa-miR-4421 hsa-miR-4733-3p hsa-miR-6831-5p hsa-miR-4786-3p hsa-miR-4643 hsa-miR-4662b hsa-miR-4433a-3p hsa-miR-373-5p hsa-miR-6748-3p hsa-miR-6830-5p hsa-miR-1297 hsa-miR-5011-5p
hsa-miR-3663-5p hsa-miR-3614-5p hsa-let-7b-5p hsa-miR-148b-3p hsa-miR-6131 hsa-miR-4451 hsa-miR-6086 hsa-miR-192-5p hsa-miR-6500-3p hsa-miR-6499-3p hsa-let-7d-5p hsa-let-7i-5p hsa-miR-4465 hsa-miR-372-5p hsa-miR-26b-5p hsa-miR-127-5p hsa-miR-8485 hsa-miR-5197-5p hsa-miR-3941 hsa-miR-466 hsa-miR-3927-3p hsa-miR-6821-3p hsa-miR-4647 hsa-miR-4768-3p hsa-miR-455-3p
hsa-let-7f-5p hsa-miR-329-3p hsa-miR-190a-3p hsa-miR-4426 hsa-miR-6740-3p hsa-miR-6840-3p hsa-miR-383-5p hsa-miR-1277-5p hsa-miR-6843-3p hsa-miR-362-3p hsa-miR-377-5p hsa-miR-5699-3p hsa-miR-4458 hsa-let-7a-5p hsa-let-7g-5p hsa-miR-371b-5p hsa-miR-6807-5p hsa-miR-6848-3p hsa-miR-215-5p hsa-miR-1911-3p hsa-miR-26a-5p hsa-miR-6516-5p hsa-miR-603 hsa-miR-98-5p

microRNA set: ammonium homeostasis (GO:0097272)
